Relations of Homo sapiens CXCL11 in MSigDB transcription factor motif sets, through Pathway Commons

CXCL11 has its expression controlled by FOXO4; IRF1; REL; RELA; STAT1; STAT2; STAT5A; STAT5B.